Curated Gene Ontology annotations of one organism
Evidence codes: ISS sequence or structural similarity

mitochondrial inner membrane (cellular component, GO:0005743)
- MT-CYB (Cytochrome b): located in, ISS

Organism: Ardenna tenuirostris
